gga-miR-130c-3p
Gallus gallus, miRDB v6.0

Method: targets predicted by MirTarget, scored from 50 to 100; a score above 80 is most likely real

Predicted targets, score 80 to 90 (188):
CNOT7 OTUD4 ATRN EXT2 XKR6 STC1 SCML4 SALL3 KMT5B RXFP1 ACBD3 TLN2 SIX5 GPHRB HDAC11 CNOT6 ZBTB20 PXK NAT8L SEPTIN6 NAV2 ASXL2 HIVEP2 STIL ANKIB1
SCNN1D ZBTB7C KIF13A PGM2L1 AGO4 PHF12 NPTN NCKAP5 CNTNAP4 DYNC1LI2 HOOK3 LOC101752260 SBNO1 MIDEAS LOC428824 TUBB2A ADAM12 EBF3 TRIM2 WBP2NL ARID4B HSPA12A HDAC7 FOXO1 IGSF3
UBR2 PHF14 CMPK1 PCGF6 PCGF5 GPAM PCNX1 UBXN2B STAM DLC1 HMBS LOC769510 CLCN3 CREM ARHGAP1 PPIL4 SPRED1 SNAP47 BDP1 PPIF RAB12 DLG5 ELK3 MB21D2 XYLT1
NFASC AADACL4B TFCP2L1 FBXO28 ZMAT3 WDR47 RPS6KA5 UBE2D2 AKIRIN2 LMLN CCDC6 CHMP2A NOX4 HBP1 L3MBTL3 RUFY2 SFT2D2 PRR14L PRDM16 MYT1 PURG ATE1 OSBPL10 ZFYVE26 VPS37B
RAB22A RASSF3 TAF5L EOGT GPD1L UHRF2 STON2 GPR27 RTN1 CLIC2 RAB14 CACUL1 DAAM1 FAM174B RBBP8 VEGFRKDRL MAP3K9 SCAPER MCTP1 SH3BP5 APCDD1 SLC1A2 CD2AP PLCH2 RASEF
HHIP TESK2 HOXA1 MYO9B DAB2 DCP2 MARK3 NPY5R VPS37A NRCAM AFF1 PSMA3 ZNF367 FUT9 LRRC57 HS3ST5 SLC15A1 RELCH HS3ST4 ZNF839 HDHD5L KCNS2 LMF1 PHF20 TENM1
SMOC1 TGFBRAP1 KLHL11 ERBIN RASGRF2 DGKE NAA50 KLHL17 TBXAS1 HHLA2 SYT14 GPR12 GRIN2A MTUS1 AR RALBP1 RFXAP GALNT12 KLF13 SLC47A1 ULK1 SELENOO ZNF804B UHRF1BP1L CREB5
FRZB RNPEPL1 THSD7A GMFB TNRC6C SLC30A10 PDPR PHF3 SNPH NABP1 TNPO1 FZD6 EAF2

Predicted targets, score 90 to 100 (163):
ABHD3, ABRAXAS2, ACAA1, ACSL1, ADAMTS20, AGO1, ANO5, APPL1, ARAP2, ARHGAP12, ATG16L2, ATL1, ATP12A, ATVR1, BMPR2, BMT2, BTG1, C1orf53, CADM2, CCDC126, CCNY, CDKL5, CEP170, CEP55, CHIC1,
CHST1, CLCN5, CLOCK, COBLL1, CPA6, CPAMD8, CPEB1, CPEB3, CSMD1, DDHD2, DDX6, DENND10, DGKQ, DLL1, DNAJB6, DNAL1, DNM3, EGLN3, ENTPD2L, EPC2, EPS15, ERP44, FBXO48, FOXRED2, G3BP2,
GAREM1, GAS7, GPR137C, GRTP1, HCFC2, HOXB1, HPRT1, INSIG1, IRF1, ITGA4, ITPR1, JADE2, KATNBL1, KBTBD8, KLF7, LCLAT1, LDLRAD4, LMTK2, LNPEP, LOC421792, LONRF1, LONRF3, LPIN2, LRCH2, LRIG1,
LRP8, MAML1, MAT2B, MBNL1, MBNL3, MCF2, MDM4, MEMO1, MET, MFAP3L, MFSD6, MYBL1, NBEAL1, NOL4, NOM1, NRK, NT5C1A, PAN3, PDCD1LG2, PDP1, PHAF1, PIK3CB, PIK3R3, PM20D1, PODXL2,
PPARG, PRKAA2, PTPRG, RAB33B, RASGEF1C, RASSF2, RBM25, RFX7, RGL1, RNF216, RNF26, RNF38, RPS6KA2, RRAGD, RUNX3, SAR1B, SBF2, SCUBE3, SH3D19, SH3GLB2, SKIDA1, SLAIN1, SLC25A24, SLC44A1, SLC6A6,
SLMAP, SMARCD2, SMOC2, SMURF2, SNX2, SOCS5, SOS2, SPOCK1, SRPK2, ST18, STK17B, SYBU, SYT11, TBC1D8, TBL1XR1, TBX22, TGFBR1, TLCD3A, TMEM168, TMEM170B, TSHZ1, TTYH3, UBE2D1, UBL3, UBXN2A,
ULK2, USP33, USP6, UVRAG, VGLL4, VIPR1, WDFY3, WDR20, ZBTB18, ZEB2, ZFP91, ZFYVE9, ZHX3

Transcript models since retired from RefSeq, score 80 or more (182):
XM_003641125, XM_003642123, XM_004935338, XM_004935478, XM_004936967, XM_004937931, XM_004939091, XM_004940455, XM_004941098, XM_004941591, XM_004943633, XM_004945538, XM_004946741, XM_004949389, XM_004949394, XM_015273064, XM_015273066, XM_015275131, XM_015275613, XM_015275614, XM_015276666, XM_015276780, XM_015276888, XM_015276889, XM_015276890,
XM_015276891, XM_015276892, XM_015276893, XM_015276908, XM_015276909, XM_015276910, XM_015277475, XM_015278245, XM_015278246, XM_015278247, XM_015278248, XM_015278249, XM_015278253, XM_015278254, XM_015278255, XM_015278532, XM_015278533, XM_015278664, XM_015278701, XM_015278741, XM_015278744, XM_015278750, XM_015278755, XM_015278762, XM_015280040,
XM_015280480, XM_015281140, XM_015281142, XM_015281230, XM_015281320, XM_015282118, XM_015282121, XM_015282122, XM_015282378, XM_015282608, XM_015282737, XM_015282931, XM_015282932, XM_015283465, XM_015283854, XM_015283857, XM_015283859, XM_015283860, XM_015283967, XM_015283970, XM_015283971, XM_015283972, XM_015283973, XM_015283974, XM_015283975,
XM_015283976, XM_015283977, XM_015284132, XM_015284133, XM_015284134, XM_015284135, XM_015284136, XM_015284606, XM_015284847, XM_015284848, XM_015284849, XM_015284850, XM_015284851, XM_015284853, XM_015284942, XM_015284974, XM_015284975, XM_015285164, XM_015285272, XM_015285288, XM_015285289, XM_015285386, XM_015285685, XM_015285719, XM_015286383,
XM_015286384, XM_015286890, XM_015287238, XM_015287240, XM_015287341, XM_015287771, XM_015288398, XM_015288839, XM_015288854, XM_015289023, XM_015289027, XM_015289356, XM_015289358, XM_015289467, XM_015289564, XM_015289608, XM_015289934, XM_015289935, XM_015289948, XM_015290127, XM_015290131, XM_015290132, XM_015290133, XM_015290134, XM_015290373,
XM_015291367, XM_015291426, XM_015291427, XM_015292024, XM_015292626, XM_015292931, XM_015292933, XM_015292936, XM_015293018, XM_015293019, XM_015293020, XM_015293022, XM_015293023, XM_015293025, XM_015293026, XM_015293027, XM_015293028, XM_015293030, XM_015293032, XM_015293033, XM_015293034, XM_015293035, XM_015293036, XM_015293037, XM_015293038,
XM_015293039, XM_015293057, XM_015293090, XM_015293097, XM_015293258, XM_015294493, XM_015294532, XM_015294536, XM_015294779, XM_015295215, XM_015295220, XM_015296268, XM_015296272, XM_015296273, XM_015296276, XM_015296438, XM_015296440, XM_015296441, XM_015296442, XM_015297051, XM_015297052, XM_015297054, XM_015297420, XM_015298004, XM_015298628,
XM_015299096, XM_015302302, XM_414420, XM_415120, XM_416334, XM_420549, XM_422601
